# cardiac chamber development

Organism: Danio rerio
Source: Gene Ontology annotations
Aspect: biological process
Evidence codes: IGI genetic interaction; IMP mutant phenotype

The progression of a cardiac chamber over time, from its formation to the mature structure. A cardiac chamber is an enclosed cavity within the heart.

Genes annotated directly (5):
- tbx2b (T-box transcription factor 2b): acts upstream of or within, IGI with ZFIN:ZDB-MRPHLNO-110718-2 PMID:21448936
- plxna3 (plexin A3): acts upstream of or within, IMP PMID:35986301
- nkx2-5 (NK2 homeobox 5): acts upstream of or within, IMP PMID:25536398; IMP PMID:29361575
- sema3fb (sema domain, immunoglobulin domain (Ig), short basic domain, secreted, (semaphorin) 3Fb): acts upstream of or within, IMP PMID:35986301
- tbx2a (T-box transcription factor 2a): acts upstream of or within, IGI with ZFIN:ZDB-MRPHLNO-110718-2 PMID:21448936

Further genes annotated to more specific terms (28):
rbfox2, myh7, klf2a, tbx5a, bag3, sap130a, tmem65, smarca5, dnajb6b, mybpc3, myh7l, npnta, acvr1l, fgf8a, nr2f1a, arnt2, pak1, smo, hace1, adprhl1, tmem87b, myh9b, smarcc1a, fhl1a, cadm4,
ltbp3, mstnb, adgrg6

Identifier: GO:0003205
Parent terms: is a animal gross anatomical part developmental process; part of heart development
Child terms with annotated genes: cardiac chamber morphogenesis (16); cardiac atrium development (4); cardiac ventricle development (21); bulbus arteriosus development (2)
